MP_ABNORMAL_SKIN_ADNEXA_DEVELOPMENT
Mus musculus, MSigDB 2026.2.Mm, Mammalian Phenotype Ontology

any anomaly in the process whose specific outcome is the progression of the tissues or structures associated with or embedded in the skin over time, from formation to the mature structure

Exact source: MP:0020982

Members (172):
Ptprf, Frmd3, Ttc9, Arhgap5, Lrp4, Nrg3, Lef1, Neat1, Slc30a2, Tal1, Il4, Ryr1, Prlr, Sgk3, Lama5, Nos2, Prl, Stat5a, Mybl1, Skil, Sav1, Bsx, Shh, Brca1, Crebrf,
Ccnd1, Tgfa, Rxfp1, Lif, Fgf10, Med1, Pin1, En1, Mtdh, Prss8, Fkbp4, Esr2, Csf1, Igf1, Gja1, Ift27, Elf5, Lbh, Igfbp7, Oas2, Olfm1, Edaradd, Cyp26b1, Hpse, Ctnnb1,
Lhx2, Cited1, Edar, Bcl2l11, Ass1, Tmem79, Mir205, Net1, Trp63, Csf1r, Agap2, Hr, Areg, Xdh, Ncoa1, Foxa1, Afap1, Tbx3, Cebpb, Cebpd, Itga2, Cuzd1, Ntn1, Tnfaip3, Zfp157,
Stat6, Nedd4, Adam17, Brca2, Ncoa3, Lep, Fgfr2, Neurl1a, Msx2, Slc30a4, Trps1, Scd1, Neo1, Gprc6a, Gab1, Lats1, Il6, Nme1, Mir31, Egfr, B4galt1, Kiss1r, Anpep, Zdhhc21, Cyp7b1,
Pax3, Runx2, Sprn, Chuk, Plg, Socs5, Itpa, Acer1, Ksr1, Pygo2, Gsdma3, Timp3, Mpzl3, Phb1, Akt1, Hras, Npy4r, Stat5b, Bhlha15, Etv4, Lncpint, Ccne1, Dgat1, Esr1, Krt10,
Ddr1, Ctsl, Gli3, Il6st, Map3k14, Pgr, Mir193b, Apc, Aebp1, Oxt, Gsn, Il13, Cd44, Cbl, Cdh3, Gal, Erbb3, Pxmp2, Mrtfa, Nog, Cav1, St14, Raf1, Foxn1, Kdm5b,
Gt(ROSA)26Sor, Xiap, Far2, Id2, Hoxc6, Sirt1, Tnfrsf11a, Bmf, Gorab, Eda, Ppard, Mfge8, Fgf20, Pkp3, Hprt1, Nrg1, Tnfsf11, Traf6, Rln1, Ube3a, Ahr, Trp53
